negative regulation of thyroid gland epithelial cell proliferation (GO:1904442)
Mus musculus, miEAA, GO Annotations indirect mature

microRNAs (1):
mmu-miR-324-3p
